GO term: cobalamin metabolic process
Species: Pseudomonas aeruginosa PAO1
Database: Gene Ontology annotations
Description: The chemical reactions and pathways involving cobalamin (vitamin B12), a water-soluble vitamin characterized by possession of a corrin nucleus containing a cobalt atom.
Identifier: GO:0009235
Synonyms: cobalamin metabolism; vitamin B12 metabolic process; vitamin B12 metabolism
Parent terms: is a tetrapyrrole metabolic process
Child terms with annotated genes: cobalamin biosynthetic process (22)
Aspect: biological process
Evidence codes: IEA electronic annotation

Genes annotated directly (1):
- PA4399 (hypothetical protein): involved in, IEA

Further genes annotated to more specific terms (21):
cobM, cobO, cysG, cobL, cobA, cobN, PA2909, cobC, PA2945, cobS, cobD, purC, cobB, cobQ, cobH, cobI, cobJ, cobP, cobU, PA2947, cbiD
